Gene set: NCOA3 mouse
Species: Mus musculus
Database: Enrichr library TRRUST Transcription Factors 2019
Set type: curated targets of a transcription factor
Resource: https://www.grnpedia.org/trrust/

Genes (9):
- Nfkbia (nuclear factor of kappa light polypeptide gene enhancer in B cells inhibitor, alpha)
- Pparg (peroxisome proliferator activated receptor gamma)
- Nanog (Nanog homeobox)
- Klf4 (Kruppel-like transcription factor 4 (gut))
- Igfbp3 (insulin-like growth factor binding protein 3)
- Tbx3 (T-box 3)
- Npas2 (neuronal PAS domain protein 2)
- Clock (clock circadian regulator)
- Nr0b1 (nuclear receptor subfamily 0, group B, member 1)
